GO term: dendritic knob
Species: Bos taurus
Database: Gene Ontology annotations
Description: The terminal swelling of an apical dendrite of a ciliated olfactory receptor neuron. Each knob gives rise to 5 to 20 long delicate nonmotile cilia, which extend into the mucus covering the sensory epithelium.
Identifier: GO:0098788
Synonyms: apical dendritic knob
Parent terms: is a dendrite terminus
Aspect: cellular component
Evidence codes: IEA electronic annotation; ISS sequence or structural similarity

Genes annotated directly (1):
- TRPC2 (transient receptor potential channel 2): located in, IEA; ISS
